Organism: Homo sapiens
Source: Enrichr library DSigDB
Set type: genes related to a drug: targets, kinase assay hits, perturbation signatures and literature links
Resource: http://tanlab.ucdenver.edu/DSigDB/DSigDBv1.0/

Genes (16):
- DAGLB (diacylglycerol lipase beta)
- EHMT2 (euchromatic histone lysine methyltransferase 2)
- PRMT1 (protein arginine methyltransferase 1)
- MRGPRX1 (MAS related GPR family member X1)
- MAPK1 (mitogen-activated protein kinase 1)
- POLK (DNA polymerase kappa)
- PAFAH2 (platelet activating factor acetylhydrolase 2)
- CYP2C9 (cytochrome P450 family 2 subfamily C member 9)
- ARSA (arylsulfatase A)
- GLS (glutaminase)
- MAPK3 (mitogen-activated protein kinase 3)
- GSTO1 (glutathione S-transferase omega 1)
- DRD1 (dopamine receptor D1)
- PLA2G7 (phospholipase A2 group VII)
- GFER (growth factor, augmenter of liver regeneration)
- KDM4E (lysine demethylase 4E)

Set: 3,5-dinitrocatechol CTD 00002416
